Organism: Homo sapiens
Source: Harmonizome dataset Pathway Commons Protein-Protein Interactions
Set type: interacting protein
Association: protein-protein associations from low-throughput or high-throughput protein-protein interaction data
Measurement: association by data aggregation

Genes (17):
ACTN1 ACTN2 ACTN3 ACTN4 ADA ADORA1 AHCY CALM1 CNR1 CYTH2 DRD2 NAMPT NECAB2 NT5C1B NTRK1 NTRK2 USP4

Gene list: ADORA2A
adenosine A2a receptor. This gene encodes a member of the guanine nucleotide-binding protein (G protein)-coupled receptor (GPCR) superfamily, which is subdivided into classes and subtypes. The receptors are seven-pass transmembrane proteins that respond to extracellular cues and activate intracellular signal transduction pathways. This protein, an adenosine receptor of A2A subtype, uses adenosine as the preferred endogenous agonist and preferentially interacts with the G(s) and G(olf) family of G proteins to increase intracellular cAMP levels. It plays an important role in many biological functions, such as cardiac rhythm and circulation, cerebral and renal blood flow, immune function, pain regulation, and sleep. It has been implicated in pathophysiological conditions such as inflammatory diseases and neurodegenerative disorders. Alternative splicing results in multiple transcript variants. A read-through transcript composed of the upstream SPECC1L (sperm antigen with calponin homology and coiled-coil domains 1-like) and ADORA2A (adenosine A2a receptor) gene sequence has been identified, but it is thought to be non-coding. [provided by RefSeq, Jun 2013] (NCBI Entrez Gene Database, 135)
Link: http://www.ncbi.nlm.nih.gov/gene/135
